Compound: LEXIBULIN
Species: Homo sapiens
Database: Probes & Drugs

Targets (15):
- TUBA4A (tubulin alpha 4a): inhibitor; drug target
- TUBB4A (tubulin beta 4A class IVa): inhibitor; drug target
- TUBA3C (tubulin alpha 3c): inhibitor; drug target
- TUBA1C (tubulin alpha 1c): inhibitor; drug target
- TUBA3E (tubulin alpha 3e): inhibitor; drug target
- TUBA1A (tubulin alpha 1a): inhibitor; drug target
- TUBB (tubulin beta class I): inhibitor; drug target
- TUBA1B (tubulin alpha 1b): inhibitor; drug target
- TUBB2A (tubulin beta 2A class IIa): inhibitor; drug target
- TUBB8 (tubulin beta 8 class VIII): inhibitor; drug target
- TUBB4B (tubulin beta 4B class IVb): inhibitor; drug target
- TUBB1 (tubulin beta 1 class VI): inhibitor; drug target
- TUBB6 (tubulin beta 6 class V): inhibitor; drug target
- TUBB3 (tubulin beta 3 class III): inhibitor; drug target
- TUBB2B (tubulin beta 2B class IIb): inhibitor; drug target
